Adrenal gland cell, Adrenal gland
Homo sapiens, CellMarker 2.0

Papers: Tissue-specific 5-hydroxymethylcytosine landscape of the human genome. Nature communications 2021 (PMID 34253716)
Tissue: Adrenal gland
Condition: normal

Marker genes (1):
- CYP11B2 (cytochrome P450 family 11 subfamily B member 2): experiment (PMID 34253716)
